memory T cell activation
Homo sapiens, Gene Ontology annotations

The change in morphology and behavior of a memory T cell resulting from exposure to a mitogen, cytokine, chemokine, cellular ligand, or an antigen for which it is specific.

Identifier: GO:0035709
Parent terms: is a T cell activation
Aspect: biological process
Evidence codes: ISS sequence or structural similarity

Genes annotated directly (1):
- TNFSF4 (TNF superfamily member 4): involved in, ISS
